Organism: Rattus norvegicus
Source: Rat Genome Database, Mammalian Phenotype annotations

Genes whose perturbation gives this phenotype (1):
- Kiss1 (KiSS-1 metastasis-suppressor): PMID:15486019

Phenotype: early sexual maturation
pubertal changes occur at an earlier than normal age
Identifier: MP:0003378
Synonyms: early onset of sexual maturity; precocious puberty
Parent terms: is a abnormal sexual maturation
